NCI-H345
Homo sapiens, Harmonizome dataset Klijn et al., Nat. Biotechnol., 2015 Cell Line Gene Mutation Profiles

Small cell lung cancer cell line. (BRENDA Tissue and Enzyme Source Ontology, BTO_0003019)

Set type: cell line
Association: gene-cell line associations by mutation of gene in cell line
Measurement: single nucleotide polymorphism by microarray

Genes (293):
AATF ABCG1 ABHD12 ABHD13 ABL2 ABLIM1 ACP7 ACTR3B ADAM17 ADCY5 AKAP1 ALS2 ANKHD1 ANKHD1-EIF4EBP3 ANKRD12 ANO1 ANO10 ANO5 ANXA11 AP5Z1 APAF1 APEX2 ARFGEF2 ARFGEF3 ARHGEF17
ASH1L ASNS ASPH ASTN1 ASXL2 ATG2B ATP11A ATRN AUTS2 AVIL B3GAT1 BAHCC1 BCL11B BCL9L BLTP2 BRD2 BRWD1 C14orf93 C19orf44 C2CD3 CACNA2D1 CADM2 CANX CAPN15 CAPS2
CCDC89 CD276 CDR2L CELSR3 CFAP251 CHN2 CHTF18 CKLF-CMTM1 CKMT1A CKMT1B CLP1 CLUH CMTM1 CNTN1 CRACD CREBBP CRYBG3 CSMD3 CYP1A2 CYP46A1 DACH1 DDC DGKI DIAPH1 DNAH6
DNAH7 DOK3 DPP10 DR1 DSEL DTNB DYNC2H1 DYRK4 DZIP1L EFCAB3 EFCAB7 EFTUD2 EIF4EBP1 ELAVL2 EML5 EPG5 EPHB1 EPHB2 EPS8 EXOSC10 EXTL2 FAM185A FANCF FANCM FARP1
FAT3 FAXC FBXL16 FBXL19 FBXO10 FIZ1 FLNC FRAS1 GALNT13 GLO1 GPRASP1 HDGF HECW2 HERC1 HEYL HHAT HOXB5 HSD11B1L IKZF2 INA INKA2 IVNS1ABP KAT6A KAT6B KAT8
KCNK12 KCNK9 KCNQ1 KIF13B KIF4B KIFC1 KLF14 KMT2E KSR2 LARP1 LIMCH1 LMBRD2 LMLN LMNA LRP6 LRPPRC LRRC61 LYPD6 MARCHF2 MINK1 MON1B MSH2 MTMR4 MTREX MVD
MYT1L N4BP2 NADSYN1 NAF1 NAMPT NBAS NCCRP1 NEK10 NF1 NIPBL NUDT17 OGFR OSBP OTX1 P3H4 PAK4 PARD3B PCDHB16 PCDHGC3 PCLO PDIA4 PDZRN3 PIAS1 PLA2G4F PLAA
PLCB4 PLEC PLEKHH2 PLXNA4 PMS1 POLE POLG2 POLR1A POLR1B POLR3B POU4F1 PPFIA2 PPFIA3 PPP1CC PPP1R12A PREPL PRODH PRRC1 PTH2R PTPDC1 PTPN13 PTPRF PUS7L QSER1 R3HCC1L
RAB11FIP4 RAB3A RAD54B RAPGEF4 RARS1 RASA3 RBM26 RBM47 RELN RHPN1 RNF152 RNF19B RRP1B RSBN1L SALL3 SAMD9 SEMA3B SESTD1 SGK1 SH3BP4 SHKBP1 SIGMAR1 SIN3A SKI SLC24A3
SLC4A3 SLC5A6 SLC7A4 SLIT3 SMARCB1 SMG7 SNRPA SPATA6L SPPL3 SPTAN1 SRCAP SRRM2 STAB2 STK32C STT3B SYN1 SYNE2 TACC1 TAF1L TAFA2 TARBP1 TBC1D10A TBC1D10B TBC1D15 TDP2
TDRD3 TECTA TIAM1 TIPARP TLCD4-RWDD3 TMEFF2 TMEM121B TMEM132D TMEM67 TMTC1 TOMM40L TP53 TSC2 UAP1L1 ULK4 UNC80 USE1 USP16 VANGL2 VASP VPS13A VPS54 WAPL WASHC3 YTHDF1
ZBTB22 ZBTB25 ZBTB33 ZBTB48 ZC3H6 ZCCHC4 ZDHHC11 ZDHHC13 ZEB1 ZFP36L2 ZMYM4 ZNF202 ZNF213 ZNF292 ZNF318 ZNF462 ZNF624 ZYG11B
